Organism: Homo sapiens
Source: Harmonizome dataset PANTHER Pathways
Set type: pathway
Association: protein-pathway associations from curated pathways
Measurement: association by literature curation

Genes (38):
GNB1, PIK3CB, GNB4, NRAS, NOS3, IRS1, PIK3CA, PIK3R2, SOS2, CASP9, GNAQ, PIK3R3, AKT1, RPS6KB1, SOS1, AKT3, GNGT2, GNB2, AKT2, GNB3, PTGER1, INPPL1, FOXO4, PIK3R1, GNGT1,
RPS6KB2, FOXO1, INSR, PTEN, GNA11, JAK2, FOXO3, GNA14, PDPK1, YWHAZ, GSK3B, GNB5, PIK3R5

Gene list: PI3 kinase pathway
Link: http://www.pantherdb.org/pathway/pathDetail.do?clsAccession=P00048
